Gene set: catenin complex
Species: Homo sapiens
Database: Harmonizome dataset GO Cellular Component Annotations 2025
Description: Complex of peripheral cytoplasmic proteins (alpha-, beta- and gamma-catenin) that interact with the cytoplasmic region of uvomorulin/E-cadherin to connect it to the actin cytoskeleton. (Gene Ontology, GO_0016342)
Link: http://amigo.geneontology.org/amigo/term/GO:0016342
Set type: cellular component
Association: gene-cellular component associations from curated gene annotations
Measurement: association by literature curation

Genes (29):
CDH10, CDH11, CDH12, CDH13, CDH15, CDH17, CDH18, CDH19, CDH2, CDH20, CDH22, CDH23, CDH24, CDH26, CDH4, CDH5, CDH6, CDH8, CDH9, CDHR3, CTNNA1, CTNNA2, CTNNB1, CTNND1, DCHS1,
FZR1, JUP, PROC, SLC25A23
